Compounds and their targets, DrugCentral
Organism: Pediculus humanus subsp. corporis

lindane: GABA-A receptor (E0V9W2|E0VY07|E0W492; negative allosteric modulator; mechanism of action; ion channel)
piperonyl butoxide: Cytochrome P450 (E0V9R7|E0VAD1|E0VBK5|E0VCA5|E0VCW8|E0VCW9|E0VDM3|E0VDR0|E0VED4|E0VGV6|E0VHL8|E0VHZ1|E0VJJ0|E0VM29|E0VMV6|E0VMV7|E0VMW9|E0VQ45|E0VQ46|E0VQ47|E0VRD2|E0VSD4|E0VSD5|E0VUR0|E0VUR1|E0VV39|E0VV52|E0VV70|E0VV72|E0VXT9|E0VZW4|E0W115|E0W2B1|E0W389|E0W4F7; inhibitor; mechanism of action; enzyme)
spinosad: Nicotinic acetylcholine receptor (E0VB18|E0VB20|E0VDF4|E0VDF5|E0VDF7|E0VP62; agonist; mechanism of action; ion channel)
